Set: regulation of protein serine/threonine kinase activity (GO:0071900)
Species: Caenorhabditis elegans
Database: WormEnrichr library GO Biological Process AutoRIF
Set type: genes linked to the term through PubMed papers that mention both

Genes (31):
age-1, akt-1, akt-2, cbs-2, clh-3, daf-14, daf-16, daf-18, daf-2, daf-7, daf-8, eak-7, gck-3, gsp-1, igdb-2, let-23, let-60, lin-15A, lin-15B, lin-3, lin-45, mbk-2, mei-1, rheb-1, sax-1,
sem-5, sli-1, unc-101, unc-15, unc-22, unc-82
